aminopeptidase activity
Aspergillus nidulans FGSC A4, Gene Ontology annotations

Catalysis of the hydrolysis of a single N-terminal amino acid residue from a polypeptide chain.

Identifier: GO:0004177
Parent terms: is a exopeptidase activity
Child terms with annotated genes: initiator methionyl aminopeptidase activity (4); cysteine-type aminopeptidase activity (1); metalloaminopeptidase activity (14)
Aspect: molecular function
Evidence codes: IBA biological aspect of ancestor; IEA electronic annotation; ISS sequence or structural similarity

Genes annotated directly (5):
- AN0369: enables, IBA
- AN4404: enables, IBA
- AN5812: enables, IBA; IEA; ISS
- ANIA_01780 (aminopeptidase): enables, IBA; IEA
- ANIA_06399 (C1 family peptidase): enables, IBA; IEA

Genes annotated directly: enables, IEA (8):
- ampp (aminopeptidase P)
- AN0832
- ANIA_03918 (uncharacterized protein)
- ANIA_08445 (M28 family metallopeptidase)
- ANIA_10351 (M18 family aminopeptidase)
- ANIA_11070 (M18 family aminopeptidase)
- lap1 (putative aminopeptidase lap1)
- pepP

Further genes annotated to more specific terms (6):
ANIA_01582, ANIA_01638, ANIA_04282, ANIA_05199, ANIA_06641, fpaI
